Curated gene-disease associations, DisGeNET
Organism: Homo sapiens
Each line gives the genes, then the name.

NPHS1 -> Glomerulonephritis, Minimal Change
FN1 -> Glomerulopathy with fibronectin deposits
MEN1 -> Glucagonoma
NR3C1 -> Glucocorticoid Receptor Deficiency
AAAS, GMPPA, TRAPPC11 -> Glucocorticoid deficiency with achalasia
CYP11B1, CYP11B2 -> Glucocorticoid-remediable aldosteronism
NR3C1 -> Glucose Metabolism Disorders
SLC37A4, RMRP -> Glucose-6-phosphate transport defect
SLC2A1 -> Glut1 Deficiency Syndrome
FTCD -> Glutamate formiminotransferase deficiency
GCLC -> Glutamate-cysteine ligase deficiency
GLUL -> Glutamine deficiency, congenital
ETFA, ETFB, ETFDH -> Glutaric Aciduria IIA
ETFA, ETFB, ETFDH -> Glutaric Aciduria IIB
ETFDH, ETFA, ETFB -> Glutaric Aciduria IIC
SUGCT -> Glutaric Aciduria III
GCDH -> Glutaric aciduria, type 1
GPX1 -> Glutathione Peroxidase Deficiency, Hemolytic Anemia possibly due to
GSS -> Glutathione Synthetase Deficiency of Erythrocytes, Hemolytic Anemia due to
GPX1 -> Gluthathione peroxidase deficiency
GSS -> Gluthathione synthetase deficiency
GYS2 -> Glycogen Storage Disease 0, Liver
GYS1 -> Glycogen Storage Disease 0, Muscle
GAA -> Glycogen Storage Disease IIIC
PHKB -> Glycogen Storage Disease IXB
PHKG2, PHKA2 -> Glycogen Storage Disease IXC
G6PC, SLC37A4 -> Glycogen Storage Disease Type I
GAA, TNNT2 -> Glycogen Storage Disease Type II, Infantile
GAA, TNNT2 -> Glycogen Storage Disease Type II, Juvenile
AGL, GBE1 -> Glycogen Storage Disease Type III
LAMP2 -> Glycogen Storage Disease Type IIb
GBE1 -> Glycogen Storage Disease Type IV
PYGM, ACE -> Glycogen Storage Disease Type V
PYGL -> Glycogen Storage Disease Type VI
PFKM -> Glycogen Storage Disease Type VII
ALDOA -> Glycogen Storage Disease XII
ENO3 -> Glycogen Storage Disease XIII
PGM1 -> Glycogen Storage Disease XIV
PRKAG2 -> Glycogen Storage Disease of Heart, Lethal Congenital
PHKA1, PHKG1 -> Glycogen Storage Disease, Type IXD
